Organism: Homo sapiens
Source: MSigDB 2026.2.Hs, GO biological process

Members (5):
- CD59 (CD59 molecule (CD59 blood group))
- CLU (clusterin)
- CR1 (complement C3b/C4b receptor 1 (Knops blood group))
- IL13 (interleukin 13)
- IL4 (interleukin 4)

Gene list: GOBP_NEGATIVE_REGULATION_OF_COMPLEMENT_DEPENDENT_CYTOTOXICITY
negative regulation of complement-dependent cytotoxicity
Exact source: GO:1903660
